Organism: Homo sapiens
Source: ChEA3 tissue library, prostate
Content: genes co-expressed with the factor in samples of this tissue

Co-expressed genes (300):
LRRC8A, TPBG, EZR, CLPTM1, MCUB, SFN, MOB3B, SPRED2, HNRNPUL1, GSK3A, ACTN4, FNDC11, PLCB3, AKIRIN2, PXDC1, MAP3K7, PPP1R18, DMKN, PAK6, MVP, IER5, PPP1R13L, PLCD3, ATXN2L, TJP2,
RBM22, ID1, RIN1, ERF, GJB3, TMEM256-PLSCR3, S100A11, IGF2BP2, STK17A, SLC2A1, SNX9, TLE4, ELF4, MAN2A1, CDH3, IER3, AIFM3, TGFB1, ARSJ, LIMA1, ARHGEF28, AJUBA, ST6GALNAC2, CARD10, RARG,
SSH3, GNA15, SERPINB1, NECTIN1, PARD3, GPR87, ANXA8, ASAP2, DUOXA1, ANXA3, FGF11, CAV2, KDELR1, TNFAIP1, OSBPL3, FSTL3, NLGN2, GPRC5A, VRK2, SIRPA, KLF5, TRIM29, LAMB3, CSNK2A2, CDH24,
HNRNPAB, TRIP6, EPHA2, S100A10, FLRT3, CORO1C, HOMER3, SDC1, SMURF1, SOX15, ZNF574, GSTP1, SPHK1, DUSP7, MDFI, SGCE, B3GNT5, SH3RF2, HMGCS1, KRT17P3, YBX2, MROH6, NT5E, ALS2CL, IER5L,
BNC1, PROSER2, WWC2, GATA3, S100A16, LYPD3, TBC1D2, C19orf33, RTKN, ZFP36L1, MAP3K9, PERP, BTG3, MVD, PDLIM1, ETS2, TRMT6, KRT19, CLIC3, EFNB1, PITPNM1, PLEK2, CHST15, NTN4, KRT17,
TMLHE, AVPI1, SLC4A11, MED15, CDC42EP1, ANXA8L1, GJB4, BASP1, DSC3, BCL9L, ZNF281, TACSTD2, ADGRF4, TRIP10, NTF4, B4GALNT3, AFAP1L1, PPARD, HOXA5, MSMO1, S100A14, BMP2, ANP32E, ZNF385A, N4BP1,
FOXQ1, AMOTL2, AC255093.1, FMNL2, CGB7, LGALS3, ITPR3, INPP1, MSLN, PTPRK, CLDN1, PLK2, ADM, SMARCA5, CBLC, TICAM1, DEPDC7, HERPUD2, EMP3, GNAI2, FOXC1, DONSON, TNIP1, TES, LAPTM4B,
TNFRSF12A, EHD4, RELA, TAF4, PATL1, GRB7, IRF6, ITGB6, ANO9, EHD2, PSTPIP2, TUBB6, MRTFA, MISP, TRAF7, SMARCD1, SH3BP1, CILP2, DMAC2, TMSB10, KRT16P4, ARL4D, RHBDL1, CNOT3, RARS2,
PPP4R1, TGM1, SMAD3, MST1R, ACAT2, MELTF, UBALD2, TAGLN2, NHSL1, IL18, GPAT2, LPAR5, ROBO1, STRN4, ZNF219, HOXD11, MOB1A, HAS3, RGS20, DUSP5, MAPKAPK2, DAB2IP, NIPAL4, TNFRSF6B, CAPG,
SDC4, KRT17P2, DAPP1, SYK, KRT17P1, DBNDD2, TGFA, FOSL1, SACK1B, B3GNT8, RNASEH1P1, CRIM1, ZNF503, P2RY2, SLC20A2, TNFAIP2, TNS4, AMIGO2, FJX1, PDLIM4, NR1D1, FGFBP1, ETHE1, SLC75A1, PEG10,
MYL12B, C1GALT1, DSE, PGAP4, CTB-60B18.22, MCIDAS, ARL2BP, FERMT1, RIPK1, ARPC2, IFFO2, ANXA1, PRSS12, MSH2, CYP2D8P, RBBP8, MYRF, KIAA1549L, CARD19, KRT7, PRAG1, ARL4C, TMT1B, MOGS, KRT9,
CALML3, MALL, GSDMC, IFNGR2, C12orf75, SLC25A15P4, SEMA4B, ACD, CD24, MPZL2, TCF3, GABRR2, SHC1, UPP1, ITGB4, EXOC2, RP11-344E13.1, CCNK, SOWAHC, ZYX, LGALS1, KRT23, THSD1, FXYD5, BCL2L2-PABPN1

Transcription factor: TFAP2A (transcription factor AP-2 alpha)
